Restrictive ventilatory defect
Homo sapiens, Human Phenotype Ontology gene annotations

A functional defect characterized by reduced total lung capacity (TLC) not associated with abnormalities of expiratory airflow or airway resistance. Spirometrically, a restrictive defect is defined as FEV1 (forced expiratory volume in 1 second) and FVC (forced vital capacity) less than 80 per cent. Restrictive lung disease may be caused by alterations in lung parenchyma or because of a disease of the pleura, chest wall, or neuromuscular apparatus.

Identifier: HP:0002091
Synonyms: Restrictive deficit on pulmonary function testing; Restrictive deficit on pulmonary function tests; Restrictive respiratory disease; Restrictive respiratory insufficiency; Restrictive respiratory syndrome; Spirometric restriction
Parent terms: is a Abnormality on pulmonary function testing

Genes with this phenotype in their diseases (96):
- ABCD3 (ATP binding cassette subfamily D member 3): Oculopharyngodistal myopathy (ORPHA:98897, occasional)
- ACP5 (acid phosphatase 5, tartrate resistant): Spondyloenchondrodysplasia with immune dysregulation (OMIM:607944)
- ADAMTSL2 (ADAMTS like 2): Geleophysic dysplasia (ORPHA:2623, occasional)
- ADSS1 (adenylosuccinate synthase 1): Adenylosuccinate synthetase-like 1-related distal myopathy (ORPHA:482601, frequent)
- ALMS1 (ALMS1 centrosome and basal body associated protein): Alström syndrome (ORPHA:64, frequent)
- ARSB (arylsulfatase B): mucopolysaccharidosis type 6 (OMIM:253200, 9/28)
- B3GALT6 (beta-1,3-galactosyltransferase 6): B3GALT6-related spondylodysplastic Ehlers-Danlos syndrome (ORPHA:536467, occasional)
- BAG3 (BAG cochaperone 3): myofibrillar myopathy 6 (OMIM:612954, 1/3)
- BICD2 (BICD cargo adaptor 2): autosomal dominant childhood-onset proximal spinal muscular atrophy with contractures (OMIM:615290, 1/18)
- BORCS8 (BLOC-1 related complex subunit 8): neurodegeneration, infantile-onset, with optic atrophy and brain abnormalities (OMIM:620987, 1/1)
- BTNL2 (butyrophilin like 2): sarcoidosis, susceptibility to, 2 (OMIM:612387)
- CFAP410 (cilia and flagella associated protein 410): axial spondylometaphyseal dysplasia (OMIM:602271, 2/11)
- CHCHD10 (coiled-coil-helix-coiled-coil-helix domain containing 10): Autosomal dominant mitochondrial myopathy with exercise intolerance (ORPHA:457050, frequent)
- COL2A1 (collagen type II alpha 1 chain): spondyloepiphyseal dysplasia congenita (OMIM:183900)
- COPA (coat protein complex I subunit alpha): autoimmune interstitial lung disease-arthritis syndrome (OMIM:616414, 8/8)
- CSF2RA (colony stimulating factor 2 receptor subunit alpha): Hereditary pulmonary alveolar proteinosis (ORPHA:264675, frequent); surfactant metabolism dysfunction, pulmonary, 4 (OMIM:300770)
- CSF2RB (colony stimulating factor 2 receptor subunit beta): Hereditary pulmonary alveolar proteinosis (ORPHA:264675, frequent)
- CTLA4 (cytotoxic T-lymphocyte associated protein 4): Granulomatosis with polyangiitis (ORPHA:900, occasional)
- DDR2 (discoidin domain receptor tyrosine kinase 2): spondyloepimetaphyseal dysplasia-short limb-abnormal calcification syndrome (OMIM:271665)
- DKC1 (dyskerin pseudouridine synthase 1): dyskeratosis congenita, X-linked (OMIM:305000)
- DLK1 (delta like non-canonical Notch ligand 1): Kagami-Ogata syndrome due to paternal uniparental disomy of chromosome 14 (ORPHA:96334, occasional)
- DMD (dystrophin): Duchenne muscular dystrophy (OMIM:310200, 1/1)
- DNAH11 (dynein axonemal heavy chain 11): primary ciliary dyskinesia 7 (OMIM:611884, 2/4)
- DNASE1L3 (deoxyribonuclease 1L3): Hypocomplementemic urticarial vasculitis (ORPHA:36412, occasional)
- DNMT3B (DNA methyltransferase 3 beta): Facioscapulohumeral dystrophy (ORPHA:269, frequent)
- DOCK11 (dedicator of cytokinesis 11): autoinflammatory disease, multisystem, with immune dysregulation, X-linked (OMIM:301109, 1/1)
- DUX4 (double homeobox 4): Facioscapulohumeral dystrophy (ORPHA:269, frequent)
- DUX4L1 (double homeobox 4 like 1 (pseudogene)): Facioscapulohumeral dystrophy (ORPHA:269, frequent)
- ENG (endoglin): telangiectasia, hereditary hemorrhagic, type 1 (OMIM:187300, 19/126)
- FAM111B (FAM111 trypsin like peptidase B): hereditary sclerosing poikiloderma with tendon and pulmonary involvement (OMIM:615704, 5/5)
- FARSA (phenylalanyl-tRNA synthetase subunit alpha): Rajab interstitial lung disease with brain calcifications 2 (OMIM:619013, 1/1)
- FBN1 (fibrillin 1): Geleophysic dysplasia (ORPHA:2623, occasional)
- FGFR3 (fibroblast growth factor receptor 3): Achondroplasia (ORPHA:15, occasional)
- FKRP (fukutin related protein): autosomal recessive limb-girdle muscular dystrophy type 2I (OMIM:607155); muscular dystrophy-dystroglycanopathy type B5 (OMIM:606612, 1/9)
- FLNB (filamin B): spondylocarpotarsal synostosis syndrome (OMIM:272460)
- FLVCR1 (FLVCR choline and heme transporter 1): neurodevelopmental disorder with microcephaly, absent speech, and hypotonia (OMIM:621060, 1/1)
- FRG1 (FSHD region gene 1): Facioscapulohumeral dystrophy (ORPHA:269, frequent); facioscapulohumeral muscular dystrophy 1 (OMIM:158900)
- GALNS (galactosamine (N-acetyl)-6-sulfatase): mucopolysaccharidosis type 4A (OMIM:253000)
- GDAP1 (ganglioside induced differentiation associated protein 1): Charcot-Marie-Tooth disease type 4A (ORPHA:99948, occasional)
- GIPC1 (GIPC PDZ domain containing family member 1): Oculopharyngodistal myopathy (ORPHA:98897, occasional)
- GLB1 (galactosidase beta 1): mucopolysaccharidosis type 4B (OMIM:253010)
- GNPTAB (N-acetylglucosamine-1-phosphate transferase subunits alpha and beta): Mucolipidosis type II (ORPHA:576, frequent)
- HCK (HCK proto-oncogene, Src family tyrosine kinase): autoinflammation with pulmonary and cutaneous vasculitis (OMIM:620296, 1/1)
- HES7 (hes family bHLH transcription factor 7): spondylocostal dysostosis 4, autosomal recessive (OMIM:613686, 1/1)
- HLA-B (major histocompatibility complex, class I, B): Stevens-Johnson syndrome (ORPHA:36426, occasional)
- HLA-DPA1 (major histocompatibility complex, class II, DP alpha 1): Granulomatosis with polyangiitis (ORPHA:900, occasional)
- HLA-DPB1 (major histocompatibility complex, class II, DP beta 1): Granulomatosis with polyangiitis (ORPHA:900, occasional)
- HLA-DRB1 (major histocompatibility complex, class II, DR beta 1): Autoimmune pulmonary alveolar proteinosis (ORPHA:747, frequent); sarcoidosis (OMIM:181000)
- HPS1 (HPS1 biogenesis of lysosomal organelles complex 3 subunit 1): Hermansky-Pudlak syndrome 1 (OMIM:203300)
- HPS4 (HPS4 biogenesis of lysosomal organelles complex 3 subunit 2): Hermansky-Pudlak syndrome 4 (OMIM:614073, 3/7)
- IKZF1 (IKAROS family zinc finger 1): Stevens-Johnson syndrome (ORPHA:36426, occasional)
- LRP12 (LDL receptor related protein 12): oculopharyngodistal myopathy 1 (OMIM:164310); Oculopharyngodistal myopathy (ORPHA:98897, occasional)
- LTBP3 (latent transforming growth factor beta binding protein 3): Geleophysic dysplasia (ORPHA:2623, occasional)
- MEG3 (maternally expressed 3): Kagami-Ogata syndrome due to paternal uniparental disomy of chromosome 14 (ORPHA:96334, occasional)
- MEGF10 (multiple EGF like domains 10): MEGF10-related myopathy (OMIM:614399)
- MESP2 (mesoderm posterior bHLH transcription factor 2): spondylocostal dysostosis 2, autosomal recessive (OMIM:608681, 44%)
- MT-TL1 (mitochondrially encoded tRNA leucine 1 (UUA/G)): Mitochondrial DNA-related progressive external ophthalmoplegia (ORPHA:663, frequent)
- MT-TL2 (mitochondrially encoded tRNA leucine 2 (CUN)): Mitochondrial DNA-related progressive external ophthalmoplegia (ORPHA:663, frequent)
- MT-TN (mitochondrially encoded tRNA asparagine): Mitochondrial DNA-related progressive external ophthalmoplegia (ORPHA:663, frequent)
- MT-TS1 (mitochondrially encoded tRNA serine 1 (UCN)): Mitochondrial DNA-related progressive external ophthalmoplegia (ORPHA:663, frequent)
- MYH7 (myosin heavy chain 7): Classic multiminicore myopathy (ORPHA:324604, frequent); myopathy, myosin storage, autosomal recessive (OMIM:255160, 1/3)
- MYO1H (myosin IH): central hypoventilation syndrome, congenital, 2, and autonomic dysfunction (OMIM:619482, 1/3)
- NAA10 (N-alpha-acetyltransferase 10, NatA catalytic subunit): Ogden syndrome (OMIM:300855, 1/8)
- NKX2-1 (NK2 homeobox 1): brain-lung-thyroid syndrome (OMIM:610978, 2/5)
- NLRP3 (NLR family pyrin domain containing 3): Muckle-Wells syndrome (ORPHA:575, occasional)
- NOTCH2NLC (notch 2 N-terminal like C): Oculopharyngodistal myopathy (ORPHA:98897, occasional)
- NUTM2B-AS1 (NUTM2B antisense RNA 1): Oculopharyngodistal myopathy (ORPHA:98897, occasional)
- PIEZO2 (piezo type mechanosensitive ion channel component 2): arthrogryposis- oculomotor limitation-electroretinal anomalies syndrome (OMIM:108145, 3/3)
- PLOD1 (procollagen-lysine,2-oxoglutarate 5-dioxygenase 1): Kyphoscoliotic Ehlers-Danlos syndrome due to lysyl hydroxylase 1 deficiency (ORPHA:1900, very rare)
- POGLUT1 (protein O-glucosyltransferase 1): autosomal recessive limb-girdle muscular dystrophy type 2R1 (OMIM:617232, 2/4)
- PRTN3 (proteinase 3): Granulomatosis with polyangiitis (ORPHA:900, occasional)
- PTPN22 (protein tyrosine phosphatase non-receptor type 22): Granulomatosis with polyangiitis (ORPHA:900, occasional)
- PUS1 (pseudouridine synthase 1): myopathy, lactic acidosis, and sideroblastic anemia 1 (OMIM:600462, 1/2)
- PYROXD1 (pyridine nucleotide-disulphide oxidoreductase domain 1): myofibrillar myopathy 8 (OMIM:617258, 2/9)
- RFC4 (replication factor C subunit 4): Morimoto-Ryu-Malicdan neuromuscular syndrome (OMIM:621010, 3/6)
- RILPL1 (Rab interacting lysosomal protein like 1): Oculopharyngodistal myopathy (ORPHA:98897, occasional)
- RNF168 (ring finger protein 168): RIDDLE syndrome (ORPHA:420741, occasional)
- RNU4ATAC (RNA, U4atac small nuclear): Lowry-Wood syndrome (OMIM:226960, 1/3)
- RPA1 (replication protein A1): pulmonary fibrosis and/or bone marrow failure, telomere-related, 6 (OMIM:619767, 1/4)
- RTL1 (retrotransposon Gag like 1): Kagami-Ogata syndrome due to paternal uniparental disomy of chromosome 14 (ORPHA:96334, occasional)
- SELENON (selenoprotein N): Classic multiminicore myopathy (ORPHA:324604, frequent); rigid spine muscular dystrophy 1 (OMIM:602771)
- SFTPA1 (surfactant protein A1): interstitial lung disease 1 (OMIM:619611, 2/4)
- SGCG (sarcoglycan gamma): autosomal recessive limb-girdle muscular dystrophy type 2C (OMIM:253700, 5/5)
- SLC12A6 (solute carrier family 12 member 6): agenesis of the corpus callosum with peripheral neuropathy (OMIM:218000)
- SLC34A2 (solute carrier family 34 member 2): pulmonary alveolar microlithiasis (OMIM:265100); Pulmonary alveolar microlithiasis (ORPHA:60025, frequent)
- SMCHD1 (structural maintenance of chromosomes flexible hinge domain containing 1): Facioscapulohumeral dystrophy (ORPHA:269, frequent)
- SNUPN (snurportin 1): muscular dystrophy, limb-girdle, autosomal recessive 29 (OMIM:620793, 5/5)
- STAC3 (SH3 and cysteine rich domain 3): Bailey-Bloch congenital myopathy (OMIM:255995)
- SYNE1 (spectrin repeat containing nuclear envelope protein 1): arthrogryposis multiplex congenita 3, myogenic type (OMIM:618484, 1/2)
- TOR1A (torsin family 1 member A): arthrogryposis multiplex congenita 5 (OMIM:618947, 1/1)
- TRAPPC11 (trafficking protein particle complex subunit 11): TRAPPC11-related limb-girdle muscular dystrophy R18 (ORPHA:369840); Intellectual disability-hyperkinetic movement-truncal ataxia syndrome (ORPHA:369847, occasional)
- TSC1 (TSC complex subunit 1): Lymphangioleiomyomatosis (ORPHA:538, very frequent)
- TSC2 (TSC complex subunit 2): Lymphangioleiomyomatosis (ORPHA:538, very frequent)
- TTN (titin): Classic multiminicore myopathy (ORPHA:324604, frequent); Hereditary myopathy with early respiratory failure (ORPHA:178464, frequent)
- UNC13A (unc-13 homolog A): neurodevelopmental disorder with hypotonia, epilepsy, and absent speech (OMIM:621455, 1/1)
- WDR19 (WD repeat domain 19): asphyxiating thoracic dystrophy 5 (OMIM:614376, 1/1)
